Organism: Homo sapiens
Source: Enrichr library Virus-Host PPI P-HIPSTer 2020
Set type: human proteins that interact, or are predicted to interact, with a virus or viral protein
Resource: http://phipster.org/

Genes (23):
- APP (amyloid beta precursor protein)
- CDK2 (cyclin dependent kinase 2)
- CHERP (calcium homeostasis endoplasmic reticulum protein)
- CTNNB1 (catenin beta 1)
- EP300 (EP300 lysine acetyltransferase)
- FN1 (fibronectin 1)
- GRB2 (growth factor receptor bound protein 2)
- H4C1 (H4 clustered histone 1)
- HSP90AB1 (heat shock protein 90 alpha family class B member 1)
- MSN (moesin)
- NPM1 (nucleophosmin 1)
- PRPF40A (pre-mRNA processing factor 40A)
- SFN (stratifin)
- SRC (SRC proto-oncogene, non-receptor tyrosine kinase)
- TCERG1 (transcription elongation regulator 1)
- UBC (ubiquitin C)
- UBD (ubiquitin like modifier D)
- YWHAB (tyrosine 3-monooxygenase/tryptophan 5-monooxygenase activation protein beta)
- YWHAE (tyrosine 3-monooxygenase/tryptophan 5-monooxygenase activation protein epsilon)
- YWHAG (tyrosine 3-monooxygenase/tryptophan 5-monooxygenase activation protein gamma)
- YWHAH (tyrosine 3-monooxygenase/tryptophan 5-monooxygenase activation protein eta)
- YWHAQ (tyrosine 3-monooxygenase/tryptophan 5-monooxygenase activation protein theta)
- YWHAZ (tyrosine 3-monooxygenase/tryptophan 5-monooxygenase activation protein zeta)

Gene list: Human adenovirus 66 DNA binding protein (gene: E2A)
